# Immune-complex glomerulonephritis

Organism: Homo sapiens
Source: DisGeNET, all sources
Class: Disease or Syndrome

Score below 0.1, mostly text-mined (12):
- TNF (tumor necrosis factor)
- APCS (amyloid P component, serum)
- ACKR2 (atypical chemokine receptor 2)
- LGALS9 (galectin 9)
- LTB (lymphotoxin beta)
- ARHGEF5 (Rho guanine nucleotide exchange factor 5)
- TNFSF9 (TNF superfamily member 9)
- TIMELESS (timeless circadian regulator)
- RIPK3 (receptor interacting serine/threonine kinase 3)
- HAVCR1 (hepatitis A virus cellular receptor 1)
- IGAN1 (IgA nephropathy)
- MIR146A (microRNA 146a)

UMLS: C0744421
